Organism: Homo sapiens
Source: Harmonizome dataset DISEASES Text-mining Gene-Disease Association Evidence Scores
Set type: disease
Association: gene-disease associations from automated text-mining of biomedical literature
Measurement: association by text-mining

Genes (43):
ADSS2 FLG2 KLK12 FLG OAS2 TGM3 TSLP DSC1 GGCT CASP14 CDSN IRF2 SP1 HVCN1 KLK5 IFNL1 KLK10 CCL27 KLK8 IL31 NECTIN1 CAMP KLK6 TNFSF4 MBL2
ARG1 IFNGR1 IRF7 DSG1 IRF3 KLK1 IL7 ADAM10 ACKR1 HBD CCL17 IFNG STAT6 FASN HBB CABIN1 GAPDH CD80

Gene list: eczema herpeticum
A herpes simplex that results_in infection located_in skin, effected by preexisting dermatosis, has_material_basis_in Human herpesvirus 1 or Human herpesvirus 2. The infection has_symptom watery blisters, has_symptom fever, and has_symptom swelling of the lymph nodes. (Human Disease Ontology, DOID_9123)
